Organism: Homo sapiens
Source: DisGeNET, all sources
Class: Disease or Syndrome

Score below 0.1, mostly text-mined (28):
MMP3, DCN, MMP2, TAC1, TH, TNFRSF1B, ACAN, BDNF, BGN, CHAT, VCAN, CUX1, CYP19A1, FN1, HCLS1, IL2RB, NGF, SLC18A3, TACR1, TCF3, TIMP3, TNF, TNFRSF1A, VEGFA, KHSRP,
ADAMTS5, PSIP1, SIGLEC7

Disease: Tendinosis
UMLS: C1568363
